replication fork reversal (GO:0071932)
Rattus norvegicus, miEAA, GO Annotations indirect mature

microRNAs (2):
rno-miR-7a-5p, rno-miR-7b
